Organism: Homo sapiens
Source: Rat Genome Database disease ontology annotations
Evidence codes: IAGP association of genotype and phenotype

Genes annotated directly (1):
- GNB5 (G protein subunit beta 5): IAGP from OMIM; IAGP from ClinVar PMID:25741868; IAGP from ClinVar PMID:29368331

Disease: LANGUAGE DELAY AND ATTENTION DEFICIT-HYPERACTIVITY DISORDER/COGNITIVE IMPAIRMENT WITH OR WITHOUT CARDIAC ARRHYTHMIA
Identifier: DOID:9000267
Synonyms: LADCI
Parent terms: is a attention deficit hyperactivity disorder; is a cognitive disorder; is a Cardiac Arrhythmias; is a Language Development Disorders
